# Short-Rib Thoracic Dysplasia 17 with or without Polydactyly

Organism: Homo sapiens
Source: Rat Genome Database disease ontology annotations
Evidence codes: IAGP association of genotype and phenotype

Genes annotated directly (1):
- DYNLT2B (dynein light chain Tctex-type 2B): IAGP from OMIM; IAGP from ClinVar PMID:17576681; IAGP from ClinVar PMID:25741868; 1 more

Identifier: DOID:9001805
Synonyms: DYNLT2B-RELATED CONDITION; DYNLT2B-RELATED DISORDERS; SRTD17
Parent terms: is a asphyxiating thoracic dystrophy
